Organism: Drosophila melanogaster
Source: Gene Ontology annotations
Aspect: biological process
Evidence codes: IBA biological aspect of ancestor; IMP mutant phenotype

Genes annotated directly (9):
- Abl (Abl tyrosine kinase): involved in, IMP PMID:24466097
- aPKC (atypical protein kinase C): involved in, IMP PMID:20197404
- Arp3 (Actin-related protein 3): involved in, IMP PMID:20197404
- Cdc42 (Cell division cycle 42): involved in, IMP PMID:20197404
- hep (hemipterous): involved in, IMP PMID:12447392
- HSPC300 (Haematopoietic stem/progenitor cell protein 300): involved in, IMP PMID:20197404; IBA
- par-6 (par-6): involved in, IMP PMID:20197404
- psidin (phagocyte signaling impaired): involved in, IMP PMID:23152593
- SCAR (SCAR): involved in, IMP PMID:20197404

GO term: positive regulation of lamellipodium assembly
Any process that increases the rate, frequency or extent of the formation of a lamellipodium, a thin sheetlike extension of the surface of a migrating cell.
Identifier: GO:0010592
Parent terms: is a regulation of lamellipodium assembly; is a positive regulation of plasma membrane bounded cell projection assembly; is a positive regulation of lamellipodium organization
Regulates: positively regulates lamellipodium assembly
